Organism: Homo sapiens
Source: miEAA, miRWalk GO mature

microRNAs (255):
hsa-let-7a-5p hsa-let-7b-5p hsa-let-7c hsa-let-7c-5p hsa-let-7d-5p hsa-let-7e-5p hsa-let-7f-5p hsa-let-7g-5p hsa-miR-1-3p hsa-miR-100-5p hsa-miR-101-3p hsa-miR-103a-3p hsa-miR-106a-5p hsa-miR-106b-3p hsa-miR-106b-5p hsa-miR-107 hsa-miR-10a-5p hsa-miR-10b-5p hsa-miR-1180-3p hsa-miR-122-5p hsa-miR-1226-3p hsa-miR-1229-3p hsa-miR-1236-3p hsa-miR-124-3p hsa-miR-125a-5p
hsa-miR-125b-2-3p hsa-miR-125b-5p hsa-miR-126-3p hsa-miR-1260a hsa-miR-1260b hsa-miR-127-3p hsa-miR-128-3p hsa-miR-129-5p hsa-miR-1296-5p hsa-miR-1301-3p hsa-miR-130a-3p hsa-miR-130b-3p hsa-miR-130b-5p hsa-miR-132-3p hsa-miR-133a-3p hsa-miR-133b hsa-miR-134-5p hsa-miR-135a-5p hsa-miR-135b-5p hsa-miR-136-5p hsa-miR-137-3p hsa-miR-138-5p hsa-miR-139-5p hsa-miR-140-5p hsa-miR-141-3p
hsa-miR-142-3p hsa-miR-142-5p hsa-miR-143-3p hsa-miR-144-3p hsa-miR-145-5p hsa-miR-146a-5p hsa-miR-148a-3p hsa-miR-148b-3p hsa-miR-149-3p hsa-miR-149-5p hsa-miR-150-5p hsa-miR-151a-3p hsa-miR-151a-5p hsa-miR-153-3p hsa-miR-155-5p hsa-miR-15a-5p hsa-miR-15b-5p hsa-miR-16-2-3p hsa-miR-16-5p hsa-miR-17-3p hsa-miR-17-5p hsa-miR-181a-3p hsa-miR-181a-5p hsa-miR-181b-5p hsa-miR-181c-5p
hsa-miR-181d-5p hsa-miR-182-5p hsa-miR-183-5p hsa-miR-184 hsa-miR-185-5p hsa-miR-186-5p hsa-miR-188-5p hsa-miR-18a-3p hsa-miR-18a-5p hsa-miR-18b-5p hsa-miR-191-5p hsa-miR-1914-5p hsa-miR-192-5p hsa-miR-193a-5p hsa-miR-193b-3p hsa-miR-194-5p hsa-miR-195-5p hsa-miR-196a-5p hsa-miR-196b-5p hsa-miR-197-3p hsa-miR-199a-3p hsa-miR-199a-5p hsa-miR-199b-5p hsa-miR-19a-3p hsa-miR-19b-3p
hsa-miR-200a-3p hsa-miR-200b-3p hsa-miR-200c-3p hsa-miR-203a-3p hsa-miR-204-5p hsa-miR-205-5p hsa-miR-206 hsa-miR-208a-3p hsa-miR-20a-3p hsa-miR-20a-5p hsa-miR-20b-5p hsa-miR-21-5p hsa-miR-210-3p hsa-miR-211-5p hsa-miR-212-3p hsa-miR-214-3p hsa-miR-215-5p hsa-miR-217-5p hsa-miR-218-5p hsa-miR-22-3p hsa-miR-221-3p hsa-miR-221-5p hsa-miR-222-3p hsa-miR-223-3p hsa-miR-224-5p
hsa-miR-23a-3p hsa-miR-23a-5p hsa-miR-23b-3p hsa-miR-24-2-5p hsa-miR-24-3p hsa-miR-25-3p hsa-miR-26a-5p hsa-miR-26b-5p hsa-miR-27a-3p hsa-miR-27b-3p hsa-miR-296-3p hsa-miR-296-5p hsa-miR-29a-3p hsa-miR-29b-3p hsa-miR-29c-3p hsa-miR-301a-3p hsa-miR-302a-3p hsa-miR-302b-3p hsa-miR-302d-3p hsa-miR-30a-3p hsa-miR-30a-5p hsa-miR-30b-3p hsa-miR-30b-5p hsa-miR-30c-1-3p hsa-miR-30c-2-3p
hsa-miR-30c-5p hsa-miR-30d-5p hsa-mir-31 hsa-miR-31-5p hsa-miR-32-5p hsa-miR-320a-3p hsa-miR-320b hsa-miR-320c hsa-miR-324-3p hsa-miR-324-5p hsa-miR-326 hsa-miR-328-3p hsa-miR-330-3p hsa-miR-331-3p hsa-miR-335-5p hsa-miR-337-3p hsa-miR-338-3p hsa-miR-339-5p hsa-miR-33a-5p hsa-miR-33b-5p hsa-miR-340-5p hsa-miR-342-3p hsa-miR-342-5p hsa-miR-346 hsa-miR-34a-5p
hsa-miR-34b-3p hsa-miR-34b-5p hsa-miR-34c-5p hsa-miR-361-5p hsa-miR-362-3p hsa-miR-365a-3p hsa-miR-372-3p hsa-miR-373-3p hsa-miR-374b-5p hsa-miR-375-3p hsa-miR-378a-3p hsa-miR-383-5p hsa-miR-3928-3p hsa-miR-421 hsa-miR-423-3p hsa-miR-423-5p hsa-miR-424-5p hsa-miR-425-5p hsa-miR-429 hsa-miR-448 hsa-miR-449a hsa-miR-449c-5p hsa-miR-451a hsa-miR-454-3p hsa-miR-455-3p
hsa-miR-483-3p hsa-miR-484 hsa-miR-485-3p hsa-miR-488-5p hsa-miR-495-3p hsa-miR-499a-5p hsa-miR-500a-5p hsa-miR-503-5p hsa-miR-504-5p hsa-miR-505-3p hsa-miR-505-5p hsa-miR-510-5p hsa-miR-519c-3p hsa-miR-519d-3p hsa-miR-522-3p hsa-miR-524-5p hsa-miR-532-5p hsa-miR-545-3p hsa-miR-548a-3p hsa-miR-548b-3p hsa-miR-559 hsa-miR-574-5p hsa-miR-5787 hsa-miR-590-3p hsa-miR-613
hsa-miR-615-3p hsa-miR-625-3p hsa-miR-625-5p hsa-miR-629-5p hsa-miR-630 hsa-miR-652-3p hsa-miR-661 hsa-miR-663a hsa-miR-7-5p hsa-miR-708-5p hsa-miR-744-5p hsa-miR-760 hsa-miR-765 hsa-miR-766-3p hsa-miR-769-3p hsa-miR-769-5p hsa-mir-877 hsa-miR-877-3p hsa-miR-877-5p hsa-miR-9-5p hsa-miR-92a-3p hsa-miR-92b-3p hsa-miR-93-3p hsa-miR-93-5p hsa-miR-935
hsa-miR-940 hsa-miR-96-5p hsa-miR-98-5p hsa-miR-99a-5p hsa-miR-99b-5p

microRNA set: GO0043565 sequence specific dna binding
